Phenotype: Abnormality of the coagulation cascade
Species: Homo sapiens
Database: Human Phenotype Ontology gene annotations
Description: An abnormality of the coagulation cascade, which is comprised of the contact activation pathway (also known as the intrinsic pathway) and the tissue factor pathway (also known as the extrinsic pathway) as well as cofactors and regulators.
Identifier: HP:0003256
Synonyms: Coagulopathy
Parent terms: is a Abnormality of coagulation
Child terms with annotated genes: Abnormality of the extrinsic pathway (19); Abnormality of the intrinsic pathway (36); Abnormality of the common coagulation pathway (71); Abnormality of von Willebrand factor (22); Abnormality of prothrombin (55); Abnormality of the protein C anticoagulant pathway (14)

Genes with this phenotype in their diseases (34):
- AKR1D1 (aldo-keto reductase family 1 member D1): congenital bile acid synthesis defect 2 (OMIM:235555); Congenital bile acid synthesis defect type 2 (ORPHA:79303, frequent)
- ALDOB (aldolase, fructose-bisphosphate B): Hereditary fructose intolerance (ORPHA:469, occasional)
- ALG12 (ALG12 alpha-1,6-mannosyltransferase): ALG12-CDG (ORPHA:79324, very frequent)
- ALG6 (ALG6 alpha-1,3-glucosyltransferase): ALG6-CDG (ORPHA:79320, occasional)
- ALG8 (ALG8 alpha-1,3-glucosyltransferase): ALG8-CDG (ORPHA:79325, frequent)
- AMOTL1 (angiomotin like 1): craniofaciocardiohepatic syndrome (OMIM:621192, 1/1)
- B4GALT1 (beta-1,4-galactosyltransferase 1): B4GALT1-CDG (ORPHA:79332, frequent)
- CACNA1S (calcium voltage-gated channel subunit alpha1 S): Malignant hyperthermia of anesthesia (ORPHA:423, occasional)
- COG2 (component of oligomeric golgi complex 2): COG2-CDG (ORPHA:435934, frequent)
- COG4 (component of oligomeric golgi complex 4): COG4-CDG (ORPHA:263501, frequent)
- COX16 (cytochrome c oxidase assembly factor COX16): mitochondrial complex IV deficiency, nuclear type 22 (OMIM:619355, 1/2)
- DDOST (dolichyl-diphosphooligosaccharide--protein glycosyltransferase non-catalytic subunit): DDOST-CDG (ORPHA:300536, very frequent)
- FLNA (filamin A): heterotopia, periventricular, X-linked dominant (OMIM:300049)
- HAVCR2 (hepatitis A virus cellular receptor 2): Subcutaneous panniculitis-like T-cell lymphoma (ORPHA:86884, frequent)
- HLA-DQA1 (major histocompatibility complex, class II, DQ alpha 1): celiac disease (OMIM:212750)
- HLA-DQB1 (major histocompatibility complex, class II, DQ beta 1): celiac disease (OMIM:212750)
- HSD17B10 (hydroxysteroid 17-beta dehydrogenase 10): HSD10 disease, neonatal type (ORPHA:391457, occasional)
- HSD3B7 (hydroxy-delta-5-steroid dehydrogenase, 3 beta- and steroid delta-isomerase 7): congenital bile acid synthesis defect 1 (OMIM:607765)
- LARS1 (leucyl-tRNA synthetase 1): infantile liver failure syndrome 1 (OMIM:615438)
- LDB3 (LIM domain binding 3): cardiomyopathy, dilated, 2l (OMIM:621237, 1/1)
- MPDU1 (mannose-P-dolichol utilization defect 1): MPDU1-congenital disorder of glycosylation (OMIM:609180, occasional)
- MPI (mannose phosphate isomerase): MPI-CDG (ORPHA:79319, very frequent)
- MPV17 (mitochondrial inner membrane protein MPV17): mitochondrial DNA depletion syndrome 6 (hepatocerebral type) (OMIM:256810, 4/19)
- OSTM1 (osteoclastogenesis associated transmembrane protein 1): autosomal recessive osteopetrosis 5 (OMIM:259720)
- PRF1 (perforin 1): Familial hemophagocytic lymphohistiocytosis (ORPHA:540, frequent)
- RFT1 (RFT1 glycolipid translocator homolog): RFT1-congenital disorder of glycosylation (OMIM:612015)
- RYR1 (ryanodine receptor 1): Exercise-induced malignant hyperthermia (ORPHA:466650, occasional); Malignant hyperthermia of anesthesia (ORPHA:423, occasional); malignant hyperthermia, susceptibility to, 1 (OMIM:145600)
- SERAC1 (serine active site containing 1): 3-methylglutaconic aciduria with deafness, encephalopathy, and Leigh-like syndrome (OMIM:614739)
- SLC25A15 (solute carrier family 25 member 15): Hyperornithinemia-hyperammonemia-homocitrullinuria syndrome (ORPHA:415, occasional)
- SMPD1 (sphingomyelin phosphodiesterase 1): Infantile neurovisceral acid sphingomyelinase deficiency (ORPHA:77292, frequent)
- SSR4 (signal sequence receptor subunit 4): SSR4-CDG (ORPHA:370927, very rare)
- STX11 (syntaxin 11): Familial hemophagocytic lymphohistiocytosis (ORPHA:540, frequent)
- STXBP2 (syntaxin binding protein 2): Familial hemophagocytic lymphohistiocytosis (ORPHA:540, frequent)
- UNC13D (unc-13 homolog D): Familial hemophagocytic lymphohistiocytosis (ORPHA:540, frequent)

Further genes annotated to more specific terms (133):
F11, FIP1L1, DPM1, GGCX, F12, COG8, BRCA2, PML, MICOS13, NPM1, FGB, TRIP13, SPTA1, RINT1, OTC, F9, GP9, MST1, MGAT2, KNG1, F13A1, RNU6ATAC, DPAGT1, EFL1, PROS1,
PGM1, ATP6V0A2, GP1BA, P4HA2, PROC, PSMB9, MAP2K1, MCFD2, STAT3, SERPINC1, VKORC1, ADK, F7, EPB42, POU6F2, PTPN22, SLC7A7, FGA, PMM2, H19, NGLY1, SLC30A10, HELLPAR, F13B, ITGB3,
LYST, GNE, SERPINE1, LMAN1, HRG, GPR35, ALG2, F5, REST, STAT5B, DPM2, NABP1, SOS1, NR1H4, FGG, HADH, SLC19A1, AGA, AMACR, FAH, VWF, CD46, NBEAL2, GPC3, IKZF5,
ALG9, RC3H1, DIS3L2, AHCY, TBL1XR1, LZTR1, FOXP2, F8, ANK1, ITGA2B, F2, PET100, SLC37A4, CTR9, SEMA4D, PTPN11, RARA, PRKAR1A, SOS2, TRIM28, F10, HLA-DRB1, TRMU, ACAD9, TNFRSF9,
IRF2BP2, MTTP, NUMA1, SLC25A13, SPTB, EMD, BCOR, GFI1B, TCF4, PLG, MCM10, ZBTB16, WT1, CFI, ITGB2, GNA14, HMGCL, CFH, SLC4A1, ANO6, ATP6V1E1, CLPB, HMOX1, MEFV, CYP7B1,
GP1BB, ATP6V1A, NLRC4, XIAP, SRD5A3, BRAF, HLA-B, NBAS
